Organism: Homo sapiens
Source: DSigDB
Evidence: PubChem bioassay activity

Targets (6):
- BAZ2B (bromodomain adjacent to zinc finger domain 2B): Potency 56.2341 uM
- GFER (growth factor, augmenter of liver regeneration): AC50_uM 0.005 uM
- NFE2L2 (NFE2 like bZIP transcription factor 2): Ratio Potency (uM) 66.2759 uM
- NFKB1 (nuclear factor kappa B subunit 1): Potency 8.9125 uM
- STK33 (serine/threonine kinase 33)
- TDP1 (tyrosyl-DNA phosphodiesterase 1): Potency 0.4611 uM; Potency 0.5623 uM; Potency 0.6513 uM; Potency 0.8913 uM

Compound: chlorambucil
